hsa-miR-487b
Homo sapiens, Harmonizome dataset TargetScan Predicted Nonconserved microRNA Targets

Link: http://www.targetscan.org/cgi-bin/targetscan/vert_70/targetscan.cgi?mirg=hsa-miR-487b
Set type: microRNA
Association: target gene-microRNA associations predicted using nonconserved miRNA seed sequences
Measurement: association by computational motif search

Genes (34):
- GRM3 (glutamate metabotropic receptor 3)
- AGA (aspartylglucosaminidase)
- GLCCI1 (glucocorticoid induced 1)
- TMEM53 (transmembrane protein 53)
- CTNS (cystinosin, lysosomal cystine transporter)
- SRP9 (signal recognition particle 9)
- CRYBA1 (crystallin beta A1)
- ALDH1A3 (aldehyde dehydrogenase 1 family member A3)
- CCNO (cyclin O)
- SSX3 (SSX family member 3)
- ANP32E (acidic nuclear phosphoprotein 32 family member E)
- PAK5 (p21 (RAC1) activated kinase 5)
- IDS (iduronate 2-sulfatase)
- FAM241A (family with sequence similarity 241 member A)
- ZNF879 (zinc finger protein 879)
- DLAT (dihydrolipoamide S-acetyltransferase)
- USP25 (ubiquitin specific peptidase 25)
- OXCT1 (3-oxoacid CoA-transferase 1)
- NAAA (N-acylethanolamine acid amidase)
- UBQLN2 (ubiquilin 2)
- USP40 (ubiquitin specific peptidase 40)
- ANKRD45 (ankyrin repeat domain 45)
- PCF11 (PCF11 cleavage and polyadenylation factor subunit)
- NFASC (neurofascin)
- ARHGAP29 (Rho GTPase activating protein 29)
- CLIP1 (CAP-Gly domain containing linker protein 1)
- CXADR (CXADR cell adhesion molecule)
- WARS2 (tryptophanyl tRNA synthetase 2, mitochondrial)
- SNAP91 (synaptosome associated protein 91)
- ZNF318 (zinc finger protein 318)
- GUCY1A1 (guanylate cyclase 1 soluble subunit alpha 1)
- SRRT (serrate, RNA effector molecule)
- CEP350 (centrosomal protein 350)
- MED29 (mediator complex subunit 29)
